Organism: Homo sapiens
Source: Enrichr library DepMap CRISPR GeneDependency CellLines 2023
Set type: genes whose CRISPR knockout reduces the fitness of a cancer cell line
Resource: https://depmap.org/

Genes (441):
CARM1 CACYBP TWNK TAF4 GPR137 ILK SLC7A1 IER3IP1 UBE2V1 LENG8 BBLN TEAD1 TMT1A CCDC142 DRAP1 TEAD4 TNNC2 SVBP DIAPH3 SRC SLC25A41 ADAM11 PFKFB4 PRKCZ MRPS35
RDH5 MCMBP MRPL19 LEO1 SINHCAF ALG10B CDK6 RABL2A NFE2L3 PRKRIP1 CCDC144A PCNX3 ZNF593 SETDB1 ZBTB7B POLG TP63 PAXIP1 SLF1 ACSL3 CDIN1 HMGN1 DDN KRAS CNOT9
KRTAP5-3 CXXC1 DOLK RTRAF BIRC6 ATXN7L3 NSUN4 PTDSS1 SEC62 INHBE FIS1 PNKP ZDHHC20 HARS2 EXT1 PTP4A2 FBLIM1 DUSP22 NAA40 MRPL17 PHOX2A C5orf15 BET1 EGR2 TRMT6
DIDO1 CHD8 BRD2 PRCC SNRNP48 TADA3 UBR5 MBTPS2 MFSD1 SDHAF2 FLII POC1A LAMTOR4 SMURF2 RNF168 PSMG1 TPRKB PIK3R4 VPS52 AIFM1 NUP35 QRSL1 CD276 MED10 TUBE1
UBB GPATCH1 SKIC2 TASOR MED7 BARD1 VPS45 SLC35A3 TTC19 ARTN AGAP2 STAG2 RAB35 PPA2 ZC3H13 COG5 SLC2A1 GZMH LAGE3 FCHO2 MRPL50 TBC1D10B EDF1 HNRNPA1 RAB10
PTK2 DNLZ MSL1 GRHL2 SLMAP PTCD1 ATXN10 H3C11 ODR4 FOXJ1 UFM1 TGFBR1 DNAJB6 FOLH1 FBXO17 GADD45GIP1 TAF11 TM7SF2 RELA PARS2 TEN1 PRDM10 NAA30 MRPS26 OGA
KLF5 CEPT1 PTTG1 ITGB1 EFR3A UGP2 ZWILCH RBM5 SLC4A7 DDX19A GTSE1 ZBTB39 ARID2 ZFP36L1 FGFR1OP2 MZT2A CAMLG RB1CC1 CYB5R4 OR6C6 CRACDL TADA2A COIL GGNBP2 PRPF39
MRE11 CRYGD AUP1 PNISR ZFX HSPA14 SLC25A28 TXNRD1 FANCM MRPL3 CWC25 CAB39 TMSB10 TRNAU1AP PRDX2 PROCA1 AURKAIP1 ADAT3 SPATA31A7 VPS54 TECR RPRD1B UBA5 CDK5RAP3 STX4
OR4C46 ZZZ3 PHF12 KIF22 GCN1 CAPRIN1 PDCL3 LARP4 RCSD1 CD151 CTC1 RPRD2 TBX10 RBM15 ERBB2 TUBB4B KLHL27 YIPF6 ARF6 PIK3CA MRPL40 ARID4B FAM171A2 VEZT EXOC7
TAX1BP3 CHCHD3 CEP43 MICOS10 ALG6 FITM2 MYL6 SUGP2 STAMBP ORC3 PSMD10 PPM1G PTPN1 SAP130 MRPL16 GLRX3 DNAJA1 CNNM3 RANBP1 BAP1 FAAP24 LSM12 UNC50 PC RCC1L
TLN1 PFDN4 SLC35B2 COASY MED19 PLCB3 TRIP13 NIPBL FAM89B TACC3 SPTSSA ALG8 TMEM167A MRPL28 SSR2 TTC7A CABP2 RAB13 TIMM8A SP1 DPH2 DCTN1 ZFP36L2 HOXC13 WDR86
EARS2 MT2A NGRN SAMD4B GPR20 NSMCE4A DUSP12 PPP2R2A TMEM165 SCYL1 BLTP2 STAC2 HEMK2 RTTN MATR3 RPP25L ERBB3 AQP7 CELSR3 SETD1B METTL1 MYBL2 TNPO1 DPH1 FBXO41
ARID1A PXN FUBP1 SNRPA RSAD1 KNTC1 LARS2 NR2C2AP UCHL5 RRAGC PPP1R35 LEMD2 H3-4 GRM2 ENO1 KDM8 MPHOSPH8 SLC33A1 PPME1 ATP13A1 AARS2 SEPSECS WDR73 RPUSD4 GOLGA7
PPP6C COG2 FARS2 EXOC4 H4C5 HSD17B10 DHX29 STXBP3 JTB TSEN34 IGLON5 SIPA1 OSBPL9 TSLIG3B CHST8 G3BP1 ATG9A H2BC3 ADAMTSL4 WAPL MRPS6 PDCD5 AVEN TBL1XR1 TSC22D2
SSX5 CEP131 VPS53 RBIS GANAB MRPL44 MIMS1 DPY19L2 BCAP31 UBA6 CDC42SE1 SKIC3 NUP58 RAB6A TBC1D10C USP18 TEDC2 MRPS30 ZRANB2 ELOF1 RBSN UFL1 MIX23 IMPDH2 RARS2
TFAP4 ZMYM3 NCOA4 H2AC8 MRPS2 TIMM17A MRPL24 MRPS18B MRPS7 CIAO2A ADAT2 ANKRD49 NCKAP1 KHSRP KAT7 KLRC2 COG4 EIF4E2 CYB5B ITGA2B YAP1 RHOA MRPL20 MRPS27 ARF1
HAPSTR1 TSFM DPY30 KATNB1 UBE2H COG7 BRD1 ATP6V0E1 BCAR3 GET1 MRPL15 CIMIP1 PLEKHM1 SLC3A2 MRPL47 CCDC43 CIT TIPRL PRORP TEDC1 DNAJB12 SREBF1 H2AC21 BCAR1 ARHGEF7
WARS2 LCMT1 FPGS KIFBP MARCHF5 OST4 PGM3 ATF7IP UFC1 CNTNAP3B NRDC FOXO3B MRPL23 UBIAD1 ZFAND5 MORC2

Gene list: KOSC-2
